ventral posterolateral nucleus
Mus musculus (genes given as human orthologs), Harmonizome dataset Allen Brain Atlas Adult Mouse Brain Tissue Gene Expression Profiles

The ventral posterolateral nucleus (VPL) is a nucleus of the thalamus. Together with the ventral posteromedial nucleus (VPM) it constitutes the ventral posterior nucleus. [WP,unvetted]. (Uber Anatomy Ontology, UBERON_0002942)

Set type: tissue
Association: gene-tissue associations by differential expression of gene across tissues
Measurement: gene expression by in situ hybridization

High expression (651):
THEMIS, CEND1, TBC1D14, GLRX2, KHDC4, SMAD6, PCDH9, GJC1, CCDC175, CETN1, SOCS6, FRYL, EVA1B, PPARD, MRPS9, CPLX1, FHDC1, USP44, NCEH1, PCDHA1, PEAK1, MYO5A, ADARB2, EML3, SPTLC2,
ABHD12B, WRN, GZMA, EIF2B3, MSANTD4, ERO1B, TEX56P, AIRIM, KDM3B, EXTL3, SLC35E2B, LHFPL6, OR6A2, ACKR3, TMEM139, TASL, RRP9, IAH1, RHOU, GLMN, TP63, GGT7, NEK1, BRI3BP, ADCY10,
QRFPR, CRYBG1, CASP16P, SERPINA7, GRK1, TRMT10C, RAP1GDS1, TPGS2, TNNT1, FIGN, DNAI1, PPP4R4, DIO2, TMEM131, SECISBP2L, IL18R1, RAB37, CKAP4, TTLL7, GBE1, ZNF804A, EHF, ARL5C, WDR5, VANGL1,
ZFAND1, MTMR7, LEF1, ZP3, OR8H1, ITGB3, UNC45A, EFCC1, ASPRV1, SH3D19, PDZD8, SCUBE2, MCU, ENAH, SLCO2A1, DEPDC5, IRAG1, RORB, SRXN1, TMEM220, PTPN4, IYD, CFAP70, NCBP3, MANBA,
C1orf56, OR7C2, PNLIPRP2, TFEB, SLC45A1, TAFA4, PPP2R5E, YEATS2, NUP37, FH, ZNF189, OGFRL1, HR, FAR2, SAMD5, FEZ2, PLEC, TSPAN14, MB21D2, ATP11C, EDARADD, ATP5F1D, CACNB2, CNKSR1, SYNJ2,
PTF1A, PHACTR4, MSRB1, MEIOB, PIK3R2, PALS2, AIFM1, MED29, PGM5, PRKCD, TBC1D22A, SAP30BP, MRI1, PABPC5, AFAP1, RAMP3, PLEKHG1, DUS2, WRAP73, CLPX, SFMBT2, SCFD2, TM7SF3, SERGEF, PTPN7,
RAB4A, FBXO9, EHBP1, WFDC9, RORA, ADAMTS19, F2R, NUP35, IFT57, STAMBP, AP1S3, BOD1L1, ECM1, CSE1L, ADARB1, SHOX2, LRRC59, RTTN, FRAS1, COCH, TSPAN9, GPR12, SYT9, PPM1H, HOMER2,
PALLD, GRB14, SEMA6A, PDHX, DYTN, CATSPERZ, OR52B4, MEDAG, RELL1, CNTN4, ATG4A, ATP2A2, REPS2, PINX1, INPP4B, ADGRA1, SPIRE1, IL27RA, LRRC38, POLR1F, BTBD6, VWC2, IGFALS, BARX1, SPDEF,
HERC6, PALM2AKAP2, GABRD, LAMA5, CDC6, FAM110B, DNAAF19, FABP4, RHOB, PPP2R5D, NSMF, TSPO2, TESMIN, NDUFA10, ADGRF5, AMN, BMPER, MTUS2, CAMK1D, SHE, PLEKHA8, STARD9, SIK3, RMI1, SETD7,
OR51F2, SDK1, CAPN10, DEPDC1B, OR1J1, SURF6, FAM163A, GDPD5, RAPGEF6, COQ9, PRDX5, SLC25A41, GABBR2, NHLRC2, RASSF3, PKD2, UGT2A1, ZFAND6, MMP23B, METTL16, TMPRSS3, MPC2, FEN1, CTNNBIP1, NR2F1,
GLRX, NRIP3, AMDHD1, FAM20C, ARSA, NPAS3, PHETA2, S100G, LANCL3, LRTM2, HAS2, HIPK4, TMEM82, GRM1, OXNAD1, IKZF5, PTPN3, SCIN, POU4F3, VIPR2, KANSL3, ABCA9, KCNQ3, NUDT19, TXN,
VEGFC, PCDHB11, PRSS37, SHISAL1, ZBTB38, FCAMR, OR1N2, KRT12, ATP8B2, RAB38, TRIM65, EFNB1, BOK, TAGAP, UNC119B, EEF2KMT, UBE2G1, PTCHD3, IRS2, TAMM41, OR5J2, ASIC2, GPR15, TSG101, NCOA1,
TIPRL, BLM, PI4K2B, ZDHHC14, RBM46, CRPPA, VEGFA, TP53INP2, MCAT, TRIP11, PRICKLE1, GRSF1, ACOT13, SHC3, MLEC, CTRC, ZFP37, TEP1, SKIC8, ZMAT4, H2AJ, PROS1, TRNP1, FUT9, SLC25A37,
ACTL9, FZD6, CHRNA4, SDF2L1, CYB5R2, RAPH1, MRPL3, PNPLA1, FNDC4, GPX1, RFT1, SEL1L3, LTV1, SIAH1, SPATA4, SACK1G, CCDC136, ANKMY1, PLEKHD1, AMOTL1, ARHGEF40, GDF11, FAM91A1, MRGPRX1, AMD1,
MAGEB18, C11orf87, NMRK2, RBM48, NCAPD3, SPSB3, FADS6, PLCH1, MYADML2, RASGRP4, WDR75, ZNF646, FUNDC2, IFT122, IQCH, SUGT1, SENP8, CLDND2, LRRTM1, ADAMTS15, COMT, NT5C3B, PDHA1, HERPUD1, APIP,
LEMD2, SPOCK1, USP48, CCDC60, SLITRK6, NUP214, PEX2, PPP1R3G, ATXN2, TXK, KCNC2, NME4, SLCO1B3, MVD, THSD7A, UTP11, TRDMT1, NLRP4, ATP5F1C, EML1, POLR1E, MRPS11, KCNS3, PDE7B, PDP1,
ARIH2, IGF1R, OPN3, CBX4, EPO, WDR44, CLASP2, BMERB1, RILP, TMEM184C, SYDE1, HIRA, TCN2, GNAZ, BIRC7, FBXL21P, CHRNB2, RGS16, CADM4, CDKN2A, NRL, SCLY, CCR1, SRGAP1, CCDC134,
PLCB4, PTPN2, GRK5, CRYBB3, SPAM1, CEL, FCGBP, PIGM, HENMT1, RAB3C, FABP1, ZSWIM1, GABRA4, OPN4, ARCN1, GLP2R, SPO11, SPEM1, TRMT44, ACAT1, RGS8, GPC1, BTBD2, FCMR, LYPLA2,
GSS, GPAT3, PPM1L, CSRP1, OR10A2, IRF2, FLT3, RLN3, VASH2, DYDC1, GOT1, FRMPD1, CENPC, GOT2, TEDC2, TLCD4, IL1RAP, COPS7B, BRF2, ABHD16B, SH2D6, ZNF385A, PLB1, FSAF1, SLC24A2,
PRDX2, NCAPH, CNKSR3, ELMO1, MYLK4, PHLPP1, CTHRC1, EOMES, PRSS41, CCDC87, MMS22L, C6orf118, MINDY2, VCF1, ARRDC5, OTOP1, GRK3, TUBGCP5, UBA3, OR4K2, NDUFB7, CBX1, CLMN, PEBP1, PEX5L,
RO60, TIMMDC1, HEXIM1, PAXX, RAB31, ARL3, C3orf38, ARFGEF2, ZFHX3, CLTC, DNAJC15, CHD9, PLEKHM2, ZSCAN29, TRMT10B, PPFIBP1, GNA12, THNSL1, UNC5C, INSYN1, SPAG9, SLC26A9, WFDC5, PRRT4, ANKRD34C,
IRF6, SNAP23, CFAP96, NSUN5, PIR, TAS2R13, MAP3K21, INTS4, INPP4A, MYO1B, GPR82, VSX1, ALG8, DDAH1, C2CD3, LRRIQ3, CNFN, KCNIP4, CNTLN, TTC21B, DPY19L2, NARF, APBB2, SUPV3L1, LRRN2,
NLRC3, TLN2, THOC1, KRT31, ABCF1, CACNA1C, SLC45A4, KIAA0513, PSMB5, CLEC4M, FLNB, CDYL, SLC25A34, TMEM164, LPCAT4, ZRANB1, PIRT, NSMCE2, ANAPC7, ALPI, IL17A, CDKN1B, DNAJA2, PPP2R5B, ATG9A,
SLC22A15, PCP4, MYCT1, SASH1, KITLG, REV1, PDHB, KLHL11, UQCRFS1, ETFBKMT, ACTRT3, SNAPC5, LAMP2, NTNG1, EIF1AY, PKP2, PGK1, LPP, HRH3, SNUPN, TEKT3, DHRS1, AK1, RAB23, NGF,
KPRP, FKBP14, ATP1B1, KRT27, MICAL2, DYNC1LI2, INPP5A, CPN2, ATL3, LZIC, PNPLA3, TMX3, AGFG1, ALAS1, NAT8, CXorf65, APC, TDRD9, RCAN2, ZNF322, R3HCC1L, BMS1, SLAMF1, DLAT, TRIM59,
EIF3L, UHRF2, ADNP2, ZNF706, FGD5, SEC61G, ATPAF2, KNDC1, TTF2, OSBPL5, NIPSNAP2, NXT2, CTR9, CSAD, INPP1, STAR, ADAM11, GHDC, WNT3, RAD54L2, KCNC1, EIF2B1, GALNT9, ABCA13, IL23A,
PCSK4

Low expression (410):
WBP2NL, HEMGN, INSL5, GIPC2, ZNF711, GARIN5A, PJVK, GCNT2, CROCC, CRIPTO, AHSG, PLA1A, RCOR2, METTL18, EID2B, PLEK, CYP3A7, NEU2, ZNF518A, VANGL2, CCDC180, EML5, PRR9, IGSF21, LYSMD3,
MRGPRX3, HOXB6, SLC67A2, MAP2K1, GTF2A2, ROS1, TMEM117, PTGR1, LYZL4, FUT4, SH2D7, KHDRBS2, RHBDF1, SSH2, ERAS, GLCE, NPNT, GRK4, ARHGAP33, SLC25A24, TMED3, GHR, RPS10, AMBN, RNF144A,
FSCN3, AKR1B1, LMAN2L, FCHO2, PSMF1, MPL, A1CF, LEO1, FTCD, GRM2, CNGA2, ZBTB24, C1QTNF3, BOC, C8orf58, PPIH, GALNT2, RADIL, CCDC83, SLC9A9, HUNK, IFIT1, MRGPRX2, CADM1, FREM2,
PTPRU, ADAM33, PHC2, PDP2, NDUFAF2, DCP1B, SPX, KLHL31, HYPK, LYSET, RPS2, SLC9B1, CIMIP2B, TUBE1, LRRC58, SH2D1B, CTDSPL, EDDM3B, TSN, ALKBH3, MED9, BCLAF3, PUDP, TMEM181, TLR1,
NAGK, MAP9, WSCD2, HSF2, CHMP2A, FXYD6, ZNF182, TAS2R41, NIPAL1, SLC9A5, STARD7, NSUN6, EPB41L5, STXBP5L, PXYLP1, NEURL1, TMEM50A, CLDN4, SYN3, GSTA3, EPB41L1, P2RX2, SH2D1A, TLR8, ERP29,
SGCG, SH3PXD2A, ARMCX3, GLYCTK, LGALS9B, SHQ1, IL1RAPL2, GATA3, CCDC71L, RNF212, LGSN, AKAP7, RSU1, CACNA1E, STKLD1, ZFP82, ANKFN1, IGF1, SUSD4, GFUS, PAK6, FTH1, GTF2H2, EPHB3, PMEPA1,
BCL6, FBXL19, HCK, RGS10, BEAN1, CDH1, ALDH4A1, PAFAH1B3, ACTN1, APEX2, PROK2, ZMAT2, PDIK1L, KRT32, PPP1R3B, SOX5, NLGN2, LOC728392, DDIT4L, CYP7A1, SPECC1L, SPATA7, UBL4A, DAO, SUSD3,
RASGEF1A, UBL5, RAB29, C1orf21, PHF6, FDFT1, NR3C2, LCTL, FASTKD5, CRH, SLC16A7, GORASP2, KLHL32, DEGS2, RYR2, ARPC2, JPT1, ZNHIT2, NDST4, SUOX, MRPS6, STARD3NL, CDKN1A, ZNF286A, TICRR,
DLG1, GPR85, SSBP3, AKR1D1, ART5, ENSA, CHD1, XCR1, NUP210, CA5B, DSG3, POLE4, PSMB4, AFDN, HYLS1, CEBPG, ASPM, ZNF263, CNRIP1, PIK3C2A, KIF16B, BPI, RTN4IP1, SYT17, HM13,
DUOXA2, CASTOR2, RNF139, DMTF1, ZBTB49, EMG1, PGRMC1, STMND1, ATG7, LYST, ERICH3, SLC5A1, BTG3, PIGF, ANGPT1, ABT1, WWP2, SSBP2, PLA2G3, ACTR3, CLIC1, ANKS3, ADCYAP1R1, HCN3, HSD3B1,
RHBDL3, DKK3, GIMAP4, CIMAP1C, SLC23A3, MACO1, JAML, UBA7, KBTBD12, LAIR1, CMIP, C10orf71, JUNB, PSD, BIRC5, TTC24, SMAD9, RCAN1, GMIP, PRPF38B, SOCS3, SLC22A17, TMEM64, ING5, AFM,
HSPA14, CELF4, DNAJC17, SYNPO, NGEF, TMEM231, B3GNT2, EIF4E3, ADCYAP1, MCM3AP, IGLON5, LRRC73, PGR, SFRP4, MIA, FBXL18, CPA1, GLG1, PRNP, RPS12, GREB1L, MARCHF4, PLK5, TMEM217, CD69,
GNMT, CD84, TRIM10, FAM124B, LOC728637, MLC1, DCBLD1, TIMP1, SLC2A10, USP50, CFAP418, AWAT1, NBEA, DAND5, ANKEF1, DTNA, LEP, TMEM221, TOMM70, KCNQ4, TSR3, PRLHR, RNPS1, ASPHD2, SHCBP1L,
FGF6, SLC39A11, RPAP1, PAX9, CST7, OLFM2, NAA15, XTBD1, NCAM2, RPRM, SLC9A3, DEPDC7, ZNF879, OTX1, C11orf86, PCDHB5, ADAMTS18, D2HGDH, MMP9, STAT4, CTSS, COL6A1, RABL3, CDC73, PENK,
TRPC5, SLC9A6, TNR, FOSB, MINDY4, POLD2, SLC25A43, KLHDC8B, PER3, HIPK3, GUCY1B1, KDM4C, BRCC3, VPS26B, CPNE6, SAMD11, SLC24A4, ACSS3, DUSP4, HOXB3, NUDCD2, TMEM109, SMURF2, SF3A3, GRB2,
OR2V2, B3GNT5, PLCXD3, PHYHIPL, ANKRD1, FHAD1, ARHGDIG, AKR1C3, KPNA7, INHBA, PLD3, RHPN1, AKAP8L, RBM34, MZF1, RASA2, COG4, SERPINI1, CD96, RAMP2, SARAF, USP18, EBF2, CXorf66, TRMT112,
SPEF1, SLC8B1, MOGAT1, ODAD3, FUNDC1, LIMS1, SAMSN1, NFYA, NUF2, PRKAG3
